Factor: ZNF316 (zinc finger protein 316) (part 1 of 3)
Species: Homo sapiens
Database: GTRD 20.06
Method: at least one ChIP-seq meta-cluster of the factor in the promoter, -1000 to +100 bp from the transcription start site

Bound genes (5754):
7SK, AAAS, AACS, AAK1, ABCA15P, ABCA17P, ABCA3, ABCA4, ABCA5, ABCB11, ABCB9, ABCC2, ABCC3, ABCC5-AS1, ABCC8, ABCD4, ABCF3, ABCG2, ABCG4, ABHD12, ABHD16A, ABHD17B, ABI2, ABL1, ABT1,
ABTB1, AC000035.1, AC000372.1, AC002056.2, AC002064.2, AC002401.4, AC002550.1, AC003965.2, AC003991.1, AC004160.1, AC004471.1, AC004594.1, AC004702.1, AC004830.2, AC004943.3, AC004973.1, AC004982.1, AC005256.1, AC005261.3, AC005280.1, AC005381.1, AC005394.1, AC005486.1, AC005609.5, AC005616.1,
AC005618.1, AC005703.1, AC005725.1, AC005740.4, AC005786.2, AC005899.8, AC006042.4, AC006058.3, AC006116.4, AC006116.9, AC006299.1, AC006369.2, AC006482.1, AC006511.4, AC006974.1, AC007038.2, AC007308.1, AC007495.1, AC007497.1, AC007601.2, AC007620.2, AC007663.3, AC007785.1, AC007923.1, AC008280.3,
AC008406.1, AC008581.1, AC008588.1, AC008608.2, AC008641.1, AC008883.2, AC008897.2, AC008906.2, AC009035.1, AC009133.2, AC009159.2, AC009271.1, AC009309.1, AC009318.2, AC009480.1, AC009806.1, AC009951.5, AC009961.1, AC010105.1, AC010327.5, AC010333.3, AC010335.1, AC010504.1, AC010654.1, AC010761.1,
AC010834.1, AC010857.1, AC010969.1, AC011445.2, AC011468.5, AC011939.2, AC011939.3, AC012055.1, AC012150.1, AC012170.2, AC012409.3, AC012557.1, AC012676.3, AC013248.1, AC013549.3, AC013549.4, AC013726.1, AC015813.1, AC015849.2, AC015908.4, AC015911.2, AC016252.1, AC016257.1, AC016526.4, AC016831.5,
AC016866.2, AC017002.1, AC017074.2, AC018521.3, AC018638.7, AC018645.3, AC018695.2, AC018755.1, AC018755.4, AC020551.1, AC021351.1, AC021422.1, AC021860.1, AC022001.2, AC022079.1, AC022154.1, AC022188.1, AC022400.4, AC022509.4, AC023128.1, AC023137.1, AC024475.1, AC024651.2, AC025257.1, AC025947.1,
AC026191.1, AC026367.2, AC026471.4, AC026495.1, AC026780.1, AC026803.2, AC027271.1, AC027279.2, AC027288.1, AC027373.1, AC027682.4, AC027801.3, AC034102.7, AC034195.1, AC034206.1, AC039056.1, AC040174.1, AC044839.2, AC048341.2, AC060234.3, AC061975.4, AC073288.1, AC073314.1, AC073316.2, AC073342.2,
AC073530.1, AC073575.1, AC074029.3, AC078795.1, AC078850.2, AC078852.2, AC078909.1, AC079305.1, AC079349.1, AC079921.2, AC080013.4, AC082651.4, AC083900.1, AC084757.4, AC087190.2, AC087239.1, AC087362.1, AC090116.1, AC090206.1, AC091045.1, AC091057.4, AC091167.5, AC091180.4, AC091271.1, AC091814.1,
AC091917.2, AC092130.1, AC092171.4, AC092567.1, AC092953.2, AC093227.1, AC093424.1, AC093459.1, AC093512.1, AC093726.2, AC093766.1, AC093903.1, AC095057.2, AC096992.2, AC099482.1, AC099541.1, AC099811.5, AC100778.1, AC100807.2, AC103591.3, AC103702.1, AC103858.2, AC103876.1, AC104063.1, AC104129.1,
AC104463.1, AC104532.2, AC104653.2, AC104662.2, AC104777.1, AC104819.3, AC105206.1, AC105275.2, AC105345.1, AC106028.5, AC106744.2, AC106822.1, AC108449.1, AC108463.3, AC109462.1, AC112721.2, AC113133.1, AC113331.1, AC113418.1, AC114489.1, AC114956.1, AC116351.2, AC119396.1, AC120024.1, AC120042.1,
AC121154.1, AC123595.2, AC123912.2, AC125494.1, AC126121.2, AC126175.2, AC126177.3, AC128709.3, AC131254.2, AC131934.1, AC132192.1, AC132872.3, AC134349.1, AC135048.3, AC135279.4, AC137590.2, AC137630.2, AC139491.3, AC139493.2, AC139887.1, AC140118.1, AC217774.2, AC239868.3, AC243585.2, AC243654.3,
AC243965.2, AC244034.2, AC245014.3, ACAD8, ACAP3, ACAT1, ACIN1, ACOT2, ACOT7, ACOT9, ACOX2, ACOX3, ACP2, ACR, ACRP1, ACSF2, ACSF3, ACSL6, ACSM4, ACTB, ACTE1P, ACTG2, ACTL6A, ACTR1B, ACTR3C,
ACVR1, ADAM12, ADAM28, ADAM29, ADAM9, ADAMTS10, ADAMTS2, ADAP2, ADARB1, ADAT1, ADD2, ADD3, ADGRE1, ADGRG4, ADGRL1, ADH4, ADH5, ADI1, ADIPOR2, ADORA3, ADPGK, ADPGK-AS1, ADRA1D, ADRM1, ADSS1,
ADSS2, AF111167.1, AF127936.1, AFDN, AFG2B, AFG3L2, AFP, AGAP3, AGAP6, AGBL2, AGBL4, AGL, AGO1, AGPAT1, AGPAT3, AGR2, AGTRAP, AHCTF1, AHCYL1, AHI1, AHI1-DT, AHSA2P, AHSG, AIF1, AIFM2,
AJUBA, AK5, AKAP1, AKAP13, AKAP19, AKAP7, AKAP9, AKNA, AKR1B1, AKR1B10, AKR1C3, AKTIP, AL008636.1, AL031118.1, AL031283.3, AL031432.3, AL031733.2, AL034376.2, AL035409.1, AL035420.3, AL035427.1, AL050402.1, AL078605.1, AL109811.2, AL121652.1,
AL121906.1, AL132657.1, AL133230.1, AL133243.3, AL133268.3, AL133330.1, AL133387.2, AL133445.2, AL135787.1, AL135910.1, AL136131.2, AL137802.2, AL138694.1, AL138767.1, AL138820.1, AL138831.2, AL138900.1, AL139099.1, AL139349.1, AL157359.1, AL157373.2, AL157392.3, AL157392.4, AL157400.5, AL158211.4,
AL161668.1, AL161729.1, AL161937.1, AL162274.1, AL162311.3, AL162591.2, AL162724.1, AL162734.1, AL163051.2, AL354696.1, AL354977.1, AL355922.3, AL356966.1, AL358781.1, AL359258.2, AL359378.1, AL359792.1, AL359921.2, AL360012.1, AL360270.3, AL365205.3, AL365295.1, AL390774.2, AL390962.1, AL391422.2,
AL391863.2, AL442067.2, AL450468.2, AL450469.1, AL451067.1, AL451070.1, AL451137.2, AL499627.1, AL583839.1, AL589765.2, AL591742.2, AL592430.2, AL592431.2, AL596188.1, AL645924.1, AL645941.1, AL669970.2, AL731537.2, AL731577.1, ALAD, ALAS1, ALDH1A2, ALDH1L1, ALDH2, ALDH3A2,
ALDOA, ALKBH3, ALKBH6, ALKBH7, ALS2, ALX3, AMBP, AMBRA1, AMDHD1, AMFR, AMOTL1, AMPD3, AMPH, AMZ2, ANAPC13, ANAPC1P4, ANAPC5, ANGPTL6, ANK2, ANK3, ANKAR, ANKMY1, ANKRD1, ANKRD12, ANKRD13A,
ANKRD13B, ANKRD17, ANKRD28, ANKRD33BP1, ANKRD40, ANKRD44, ANKRD6, ANKRD61, ANKS1A, ANKS1B, ANKUB1, ANLN, ANO10, ANO6, ANO8, ANO9, ANPEP, ANTXR2, ANXA11, ANXA2, ANXA3, ANXA6, AOPEP, AP000265.1, AP000365.1,
AP001043.1, AP001107.5, AP001160.3, AP001198.2, AP001266.2, AP001267.4, AP001442.1, AP001615.1, AP001625.1, AP001972.2, AP002008.1, AP003031.1, AP003064.1, AP003168.2, AP003170.4, AP003396.3, AP003419.3, AP003469.3, AP003498.1, AP003555.1, AP003692.1, AP004609.1, AP005131.3, AP006545.2, AP1AR,
AP1G2, AP1M2, AP2A2, AP3B2, AP3M2, AP4E1, APBB2, API5, APOBEC3A, APOBEC3B, APOC1, APOL4, APOO, APPL2, AQP1, AQP7, ARF1, ARG2, ARHGAP1, ARHGAP10, ARHGAP12, ARHGAP15, ARHGAP17, ARHGAP18, ARHGAP23,
ARHGAP23P1, ARHGAP26, ARHGAP28, ARHGAP4, ARHGEF1, ARHGEF10, ARHGEF12, ARHGEF17, ARHGEF18, ARHGEF2, ARHGEF25, ARHGEF28, ARHGEF33, ARHGEF37, ARHGEF39, ARHGEF6, ARHGEF9, ARID1A, ARID1B, ARID3A, ARID4B, ARID5B, ARIH2, ARL2, ARL2-SNX15,
ARL4C, ARL4D, ARL5A, ARL6IP4, ARL6IP6, ARLNC1, ARNT, ARPC1A, ARPC1B, ARPC2, ARPC5, ARPP21, ARRDC3, ARRDC3-AS1, ARSG, ART3, ASAP2, ASB18, ASB5, ASB8, ASB9, ASCC1, ASCC2, ASH2L, ASIC1,
ASMER1, ASNSP4, ASPH, ASPHD2, ASPM, ASPSCR1, ATAD1, ATAD2, ATE1, ATF1, ATF6B, ATF7IP, ATF7IP2, ATG101, ATG12, ATG2B, ATG4A, ATG4C, ATG4D, ATG7, ATM, ATMIN, ATOX1, ATP10D, ATP11C,
ATP13A3, ATP1A1, ATP1B1, ATP2A2, ATP2B1, ATP2B4, ATP2C1, ATP2C2, ATP5MC1, ATP5MK, ATP5PBP8, ATP6AP1, ATP6V0A1, ATP6V0A4, ATP6V0B, ATP6V1B2, ATP6V1E1, ATP6V1E2, ATP6V1F, ATP6V1FP1, ATP6V1H, ATP8A1, ATP8B3, ATPAF2, ATR,
ATXN10, ATXN2, ATXN7, AVIL, AXIN2, AZIN1, B3GLCT, B3GNT5, B3GNT8, BABAM1, BACH2, BAG1, BAHCC1, BAHD1, BAIAP2, BAIAP2L1, BAIAP3, BANP, BASP1, BATF2, BBC3, BBOX1, BBS10, BBS2, BBS4,
BBS7, BBS7-DT, BCAN-AS2, BCAT1, BCAT2, BCKDHB, BCL11A, BCL2L13, BCL2L2, BCL6, BCL7B, BCL9, BCL9L, BCYRN1, BEND6, BEST3, BFAR, BFSP1, BHLHA9, BHLHE40-AS1, BICD1, BICDL2, BIN1, BIRC6, BLCAP,
BLMH, BLOC1S6, BLZF1, BMF, BMI1, BMP1, BMP2K, BMS1P1, BMS1P4, BMS1P4-AGAP5, BNIP1, BNIP2, BOC, BOLA2P2, BORA, BPGM, BPHL, BPTF, BRAP, BRCA1, BRCC3P1, BRD10, BRD2, BRD7, BRD9,
BRF2, BRMS1L, BRPF1, BRPF3, BRSK2, BSDC1, BTBD1, BTBD19, BTBD9, BTK, BTN2A1, BTN2A2, BTN3A1, BTN3A3, BUB1B, BX284668.6, C11orf40, C12orf57, C13orf42, C15orf61, C17orf114, C17orf58, C19orf12, C19orf25, C19orf38,
C19orf47, C1orf105, C1orf167, C1orf198, C1orf216, C1orf50, C1orf52, C1orf54, C1QC, C1QTNF6, C1S, C20orf173, C20orf96, C21orf58, C2CD2L, C2CD3, C2CD5, C2orf69P1, C2orf78, C2orf92, C3AR1, C3orf52, C4BPAP2, C5, C5orf22,
C5orf34, C6orf47, C6orf89, C8orf89, C9orf43, C9orf85, CA1, CA13, CA2, CA5B, CABIN1, CABP1, CABP5, CACFD1, CACNA1B-AS2, CACNA1D, CACYBP, CADM4, CALCOCO2, CALHM3, CALN1, CALU, CAMK1, CAMK2G, CAMKMT,
CAMLG, CAND1, CANX, CAP1, CAPN12, CAPN15, CAPN2, CAPN7, CAPRIN2, CAPS, CARD10, CARD8, CARD8-AS1, CARHSP1, CARM1, CASC16, CASC3, CASC8, CASK, CASKIN2, CASP10, CASP8AP2, CASP9, CAST, CASTOR3P,
CATIP, CATSPER4, CATSPERG, CATSPERH, CAV2-DT, CBFB, CBLN3, CBR1, CBR3-AS1, CBX5, CBX6, CC2D2A, CC2D2B, CCAT2, CCDC102B, CCDC106, CCDC112, CCDC116, CCDC12, CCDC13-AS1, CCDC13-AS2, CCDC149, CCDC150, CCDC158, CCDC159,
CCDC162P, CCDC186, CCDC187, CCDC22, CCDC34, CCDC47, CCDC59, CCDC66, CCDC73, CCDC8, CCDC82, CCDC85C, CCDC86, CCDC86-AS1, CCDC88B, CCDC91, CCDC9B, CCKAR, CCL1, CCL28, CCN1, CCN6, CCNB1IP1, CCND3, CCNDBP1,
CCNL1, CCNQ, CCPG1, CCS, CCSER2, CCT2, CCT6A, CCT6B, CD163, CD163L1, CD2AP, CD46P1, CD47, CD53, CD58, CD59, CD80, CDC20B, CDC23, CDC25C, CDC42BPA, CDC42BPB, CDC42SE1, CDCA7, CDH15,
CDH18-AS1, CDH8, CDIP1, CDK1, CDK11A, CDK11B, CDK13, CDK14, CDK17, CDK19, CDK4, CDK5RAP2, CDK5RAP3, CDK7, CDK8, CDKL1, CDKL3, CDKN2AIP, CDKN2D, CDR2, CDR2-DT, CDRT8, CDT1, CDV3, CDYL,
CEACAM16, CEACAM19, CEACAM7, CECR2, CELA2B, CELF1, CENPA, CENPK, CENPP, CENPS, CENPT, CENPV, CEP15, CEP164, CEP192P1, CEP350, CEP78, CEROX1, CERS4, CERS6-AS1, CFAP119, CFAP210, CFAP221, CFAP251, CFAP298,
CFAP298-TCP10L, CFAP299, CFAP44, CFAP57, CFAP69, CFAP74, CFAP90, CFB, CFDP1, CFI, CFL1, CFLAR, CFLAR-AS1, CHCHD1, CHCHD2P1, CHCHD3, CHCHD4, CHCHD7, CHD1, CHD1L, CHD2, CHD4, CHEK1, CHERP, CHFR,
CHGA, CHID1, CHIT1, CHML, CHMP3, CHMP4A, CHN1, CHORDC1, CHRDL2, CHRNA6, CHST14, CHTF8, CIAO2A, CIAO3, CIB4, CIBAR1, CIITA, CIMIP6, CIPC, CISD2, CIT, CIZ1, CLASP1, CLBA1, CLCA2,
CLCF1, CLCN1, CLCN3, CLCNKA, CLDN23, CLDND1, CLEC11A, CLEC12A, CLEC2B, CLEC3B, CLEC4C, CLEC7A, CLIC1, CLIC2, CLIP1, CLIP4, CLK3, CLK4, CLN5, CLN8, CLNS1A, CLOCK, CLPB, CLPTM1, CLPX,
CLTC, CLTCL1, CLU, CMAS, CMIP, CMTM3, CMTM6, CMTM7, CNGB1, CNN2, CNOT10, CNOT12, CNOT7, CNR1, CNRIP1, CNTNAP2, CNTRL, CNTROB, COA4, COA7, COL12A1, COL16A1, COL18A1-AS2, COL21A1, COL23A1,
COL6A4P1, COL9A2, COLQ, COMMD5P1, COMMD7, COMTD1, COPS7B, COQ7, COQ7-DT, COQ8B, CORIN-AS1, CORO2A, COSMOC, COTL1, COX16, COX20, COX4I1, COX5A, COX6B1P6, COXFA4, CPA6, CPEB1, CPEB1-AS1, CPEB4, CPM,
CPOX, CPS1, CPSF6, CPSF7, CPT1C, CR1, CR1L, CRABP1, CRADD, CRB1, CREB1, CREB3L1, CREBBP, CREBZF, CREG1, CRELD2, CREM, CRHBP, CRIM1, CRISP1, CROCC, CRPPA, CRPPA-AS1, CRTAM, CRTAP,
CRTC1, CRTC3, CRY1, CRY2, CRYAB, CRYBA2, CRYBA4, CRYBG2, CRYGS, CRYM, CRYZ, CS, CSDE1, CSF1, CSHL1, CSNK1A1, CSNK1G1, CSNK1G3, CSP2, CSPP1, CSRNP1, CSTF2, CSTPP1, CTAGE13P, CTC1,
CTCFL, CTDSPL2, CTNNA2, CTNNA3, CTNNBIP1, CTNNBIP1-AS1, CTNND1, CTNS, CTSBP1, CTSC, CTSH, CTSK, CTTN, CTTNBP2, CUBN, CUEDC1, CUL3, CUL4B, CUX1, CUZD1, CXCL13, CXorf58, CXXC1P1, CYB561, CYB5D1,
CYB5R3, CYCSP55, CYGB, CYP19A1, CYP1B1-AS1, CYP27C1, CYP2C18, CYP2R1, CYP4F3, CYRIB, CYSTM1, CYTH1, CYTH3, CYTH4, CYTOR, CYYR1-AS1, CZIB, CZIB-DT, DAB1, DAB1-AS1, DACT3, DACT3-AS1, DAD1, DANCR, DAO,
DAPK3, DAZAP1, DBF4, DBF4B, DCAF10, DCAF11, DCAF4L2, DCAF5, DCBLD2, DCDC1, DCHS2, DCN, DCP1A, DCTN3, DCTN4, DCUN1D2, DCUN1D3, DCUN1D5, DCX, DDA1, DDB1, DDHD2, DDI2, DDR1, DDTP1,
DDX11-AS1, DDX19B, DDX20, DDX27, DDX39B, DDX39B-AS1, DDX3P2, DDX42, DDX43P3, DDX5, DDX50, DDX55, DDX56, DDX59, DDX60L, DEAF1, DECR1, DEFB134, DEGS2, DENND1A, DENND2B, DENND2D, DENND3, DENND4B, DENND4C,
DENND5A, DENND5B, DENND6A, DEPDC5, DERA, DET1, DGAT2L6, DGCR6L, DGKD, DGKG, DGKH, DGKQ, DGKZ, DGLUCY, DHFR2, DHRS11, DHRS2, DHRS7B, DHRS9, DHTKD1, DHX37, DHX40, DHX58, DHX8, DIAPH1,
DICER1, DIPK1A, DIRAS2, DIS3L, DISC1, DLC1, DLEC1, DLEU1-AS1, DLEU2, DLG1, DLGAP1-AS6, DLGAP4, DLL4, DMAC1, DMGDH, DMTN, DMXL1, DMXL2, DNA2, DNAAF3, DNAAF9, DNAH11, DNAH12, DNAH6, DNAH7,
DNAH9, DNAI1, DNAI2, DNAI4, DNAJB1, DNAJB12, DNAJB13, DNAJB2, DNAJB4, DNAJB5, DNAJC13, DNAJC16, DNAJC7, DNASE1L3, DNASE2B, DNHD1, DNM1, DNM1P17, DNM2, DNM3, DOCK4, DOCK5, DOCK8-AS1, DOCK9, DOHH,
DOK1, DONSON, DOP1A, DOT1L, DPAGT1, DPH5-DT, DPH7, DPP3, DPP4, DPP8, DPP9, DPYS, DRC12, DRC5, DROSHA, DRP2, DSG2-AS1, DST, DTL, DUSP10, DUSP13B, DUSP14, DUSP19, DUSP21, DUSP23,
DUSP26, DUT, DVL2, DXO, DYM, DYNC1LI1, DYNLRB2, DYSF, DZIP1, DZIP3, E2F6, EAF1, EAF2, EBI3, EBLN2, ECHDC2, ECI2, ECPAS, ECT2L, EDARADD, EDC4, EDDM13, EDEM3, EEA1, EED,
EEF1A1, EEF1AKMT1, EEF1AKMT3, EEF2, EFCAB13, EFCAB14, EFCAB7, EFHB, EFHD1, EFHD2, EFL1, EFNA3, EGF, EGFLAM-AS4, EGLN2, EGLN3, EHD1, EHD4, EHF, EHHADH, EHHADH-AS1, EHMT1, EID1, EIF1AD, EIF1B,
EIF2AK2, EIF2S3, EIF3A, EIF3E, EIF4A1P4, EIF4A3, EIF4B, EIF4E2P1, EIF4ENIF1, EIF4G2, EIF4G3, EIF5A2, EIF6, EIPR1, ELAC2, ELAPOR1, ELAVL1, ELF1, ELF2, ELL, ELL3, ELMO1, ELN, ELOVL1, ELOVL2,
ELOVL7, ELP3, EMC1, EMC1-AS1, EMC2, EMC4, EME1, EMG1, EMG1-1, EML2, EML3, ENAM, ENO1, ENOPH1, ENOX2, ENPP3, ENSA, ENSG00000004866, ENSG00000018607, ENSG00000063587, ENSG00000103832, ENSG00000105793, ENSG00000105889, ENSG00000108442, ENSG00000111671,
ENSG00000120709, ENSG00000124224, ENSG00000139323, ENSG00000142539, ENSG00000145391, ENSG00000148362, ENSG00000149557, ENSG00000156273, ENSG00000158169, ENSG00000159216, ENSG00000163156, ENSG00000164393, ENSG00000170919, ENSG00000171483, ENSG00000171714, ENSG00000172974, ENSG00000175779, ENSG00000176124, ENSG00000176857, ENSG00000176912, ENSG00000179362, ENSG00000180385, ENSG00000181355, ENSG00000182109, ENSG00000183929,
ENSG00000184617, ENSG00000186184, ENSG00000186854, ENSG00000187762, ENSG00000196295, ENSG00000196605, ENSG00000197099, ENSG00000197536, ENSG00000197882, ENSG00000197912, ENSG00000197943, ENSG00000198948, ENSG00000201428, ENSG00000204003, ENSG00000204055, ENSG00000204685, ENSG00000204791, ENSG00000206702, ENSG00000206828, ENSG00000213028, ENSG00000213033, ENSG00000213126, ENSG00000213332, ENSG00000213368, ENSG00000213433,
ENSG00000213561, ENSG00000213569, ENSG00000213590, ENSG00000213735, ENSG00000214089, ENSG00000214145, ENSG00000214465, ENSG00000214900, ENSG00000215105, ENSG00000215120, ENSG00000215283, ENSG00000216966, ENSG00000217004, ENSG00000217372, ENSG00000217566, ENSG00000217776, ENSG00000217786, ENSG00000217801, ENSG00000219302, ENSG00000220347, ENSG00000220378, ENSG00000220412, ENSG00000220758, ENSG00000222448, ENSG00000223402,
ENSG00000223546, ENSG00000223562, ENSG00000223621, ENSG00000223631, ENSG00000223782, ENSG00000223831, ENSG00000223867, ENSG00000223878, ENSG00000223897, ENSG00000223899, ENSG00000223910, ENSG00000224032, ENSG00000224082, ENSG00000224093, ENSG00000224094, ENSG00000224252, ENSG00000224366, ENSG00000224493, ENSG00000224553, ENSG00000224620, ENSG00000224689, ENSG00000224944, ENSG00000225039, ENSG00000225138, ENSG00000225209,
ENSG00000225226, ENSG00000225406, ENSG00000225415, ENSG00000225418, ENSG00000225446, ENSG00000225448, ENSG00000225473, ENSG00000225511, ENSG00000225585, ENSG00000225642, ENSG00000225652, ENSG00000225742, ENSG00000225746, ENSG00000225760, ENSG00000225762, ENSG00000225898, ENSG00000225914, ENSG00000225949, ENSG00000225964, ENSG00000225981, ENSG00000226036, ENSG00000226220, ENSG00000226273, ENSG00000226396, ENSG00000226427,
ENSG00000226570, ENSG00000226664, ENSG00000226747, ENSG00000226756, ENSG00000226803, ENSG00000226808, ENSG00000226840, ENSG00000226964, ENSG00000226986, ENSG00000226989, ENSG00000227038, ENSG00000227141, ENSG00000227175, ENSG00000227198, ENSG00000227585, ENSG00000227706, ENSG00000227737, ENSG00000227755, ENSG00000227773, ENSG00000227775, ENSG00000227790, ENSG00000227813, ENSG00000227887, ENSG00000228044, ENSG00000228141,
ENSG00000228143, ENSG00000228167, ENSG00000228175, ENSG00000228217, ENSG00000228286, ENSG00000228288, ENSG00000228293, ENSG00000228327, ENSG00000228589, ENSG00000228616, ENSG00000228674, ENSG00000228750, ENSG00000228791, ENSG00000228903, ENSG00000228956, ENSG00000229152, ENSG00000229155, ENSG00000229204, ENSG00000229338, ENSG00000229365, ENSG00000229386, ENSG00000229625, ENSG00000229647, ENSG00000229766, ENSG00000229814,
ENSG00000229816, ENSG00000229875, ENSG00000229999, ENSG00000230061, ENSG00000230155, ENSG00000230216, ENSG00000230258, ENSG00000230312, ENSG00000230385, ENSG00000230409, ENSG00000230427, ENSG00000230485, ENSG00000230551, ENSG00000230647, ENSG00000230710, ENSG00000230832, ENSG00000230993, ENSG00000231150, ENSG00000231261, ENSG00000231265, ENSG00000231328, ENSG00000231392, ENSG00000231397, ENSG00000231471, ENSG00000231547,
ENSG00000231584, ENSG00000231648, ENSG00000231743, ENSG00000231758, ENSG00000231884, ENSG00000231905, ENSG00000232015, ENSG00000232073, ENSG00000232212, ENSG00000232457, ENSG00000232493, ENSG00000232606, ENSG00000232756, ENSG00000232855, ENSG00000232912, ENSG00000232947, ENSG00000233098, ENSG00000233108, ENSG00000233396, ENSG00000233677, ENSG00000233751, ENSG00000233806, ENSG00000233918, ENSG00000234061, ENSG00000234177,
ENSG00000234261, ENSG00000234350, ENSG00000234518, ENSG00000234565, ENSG00000234624, ENSG00000234647, ENSG00000234695, ENSG00000234709, ENSG00000234773, ENSG00000234816, ENSG00000234835, ENSG00000234896, ENSG00000234961, ENSG00000234967, ENSG00000234984, ENSG00000235035, ENSG00000235062, ENSG00000235079, ENSG00000235102, ENSG00000235105, ENSG00000235128, ENSG00000235308, ENSG00000235319, ENSG00000235354, ENSG00000235494,
ENSG00000235497, ENSG00000235549, ENSG00000235617, ENSG00000235619, ENSG00000235629, ENSG00000235665, ENSG00000235685, ENSG00000235742, ENSG00000235813, ENSG00000235945, ENSG00000235967, ENSG00000236044, ENSG00000236107, ENSG00000236124, ENSG00000236240, ENSG00000236445, ENSG00000236504, ENSG00000236508, ENSG00000236591, ENSG00000236596, ENSG00000236681, ENSG00000236763, ENSG00000236811, ENSG00000236877, ENSG00000236911,
ENSG00000236944, ENSG00000236953, ENSG00000237118, ENSG00000237154, ENSG00000237193, ENSG00000237352, ENSG00000237499, ENSG00000237643, ENSG00000237646, ENSG00000237663, ENSG00000237679, ENSG00000237729, ENSG00000237922, ENSG00000237945, ENSG00000237982, ENSG00000238061, ENSG00000238178, ENSG00000238755, ENSG00000240520, ENSG00000240562, ENSG00000240708, ENSG00000241478, ENSG00000241547, ENSG00000241721, ENSG00000241907,
ENSG00000241913, ENSG00000242162, ENSG00000242198, ENSG00000242267, ENSG00000242390, ENSG00000242736, ENSG00000243025, ENSG00000243027, ENSG00000243193, ENSG00000243280, ENSG00000243495, ENSG00000243705, ENSG00000244039, ENSG00000244490, ENSG00000244879, ENSG00000245059, ENSG00000245261, ENSG00000245322, ENSG00000245552, ENSG00000245694, ENSG00000246203, ENSG00000246250, ENSG00000246982, ENSG00000247570, ENSG00000248113,
ENSG00000248278, ENSG00000248334, ENSG00000248456, ENSG00000248867, ENSG00000248884, ENSG00000248925, ENSG00000248993, ENSG00000249065, ENSG00000249069, ENSG00000249129, ENSG00000249253, ENSG00000249288, ENSG00000249293, ENSG00000249486, ENSG00000249522, ENSG00000249738, ENSG00000249746, ENSG00000249776, ENSG00000249795, ENSG00000249898, ENSG00000249930, ENSG00000249936, ENSG00000250325, ENSG00000250339, ENSG00000250636,
ENSG00000250740, ENSG00000250762, ENSG00000250863, ENSG00000251003, ENSG00000251018, ENSG00000251111, ENSG00000251161, ENSG00000251209, ENSG00000251288, ENSG00000251299, ENSG00000251550, ENSG00000251583, ENSG00000251588, ENSG00000251591, ENSG00000251685, ENSG00000253186, ENSG00000253198, ENSG00000253227, ENSG00000253320, ENSG00000253355, ENSG00000253428, ENSG00000253455, ENSG00000253456, ENSG00000253483, ENSG00000253546,
ENSG00000253549, ENSG00000253582, ENSG00000253590, ENSG00000253606, ENSG00000253618, ENSG00000253669, ENSG00000253695, ENSG00000253779, ENSG00000253817, ENSG00000253819, ENSG00000253930, ENSG00000253981, ENSG00000254119, ENSG00000254120, ENSG00000254140, ENSG00000254275, ENSG00000254308, ENSG00000254433, ENSG00000254536, ENSG00000254569, ENSG00000254593, ENSG00000254680, ENSG00000254692, ENSG00000254699, ENSG00000254798,
ENSG00000254883, ENSG00000254917, ENSG00000254929, ENSG00000255027, ENSG00000255138, ENSG00000255204, ENSG00000255257, ENSG00000255265, ENSG00000255331, ENSG00000255376, ENSG00000255563, ENSG00000255703, ENSG00000255823, ENSG00000255835, ENSG00000255951, ENSG00000256206, ENSG00000256262, ENSG00000256514, ENSG00000256552, ENSG00000256566, ENSG00000256591, ENSG00000256704, ENSG00000256803, ENSG00000256825, ENSG00000256948,
ENSG00000256966, ENSG00000257065, ENSG00000257113, ENSG00000257345, ENSG00000257402, ENSG00000257514, ENSG00000257657, ENSG00000257802, ENSG00000257989, ENSG00000258017, ENSG00000258036, ENSG00000258082, ENSG00000258101, ENSG00000258120, ENSG00000258384, ENSG00000258457, ENSG00000258462, ENSG00000258563, ENSG00000258623, ENSG00000258629, ENSG00000258645, ENSG00000258650, ENSG00000258689, ENSG00000258711, ENSG00000258955,
ENSG00000259021, ENSG00000259022, ENSG00000259084, ENSG00000259132, ENSG00000259259, ENSG00000259265, ENSG00000259285, ENSG00000259288, ENSG00000259404, ENSG00000259474, ENSG00000259489, ENSG00000259498, ENSG00000259545, ENSG00000259621, ENSG00000259641, ENSG00000259678, ENSG00000259683, ENSG00000259685, ENSG00000259699, ENSG00000259722, ENSG00000259753, ENSG00000259755, ENSG00000259775, ENSG00000259874, ENSG00000260113,
ENSG00000260156, ENSG00000260443, ENSG00000260472, ENSG00000260806, ENSG00000260899, ENSG00000260923, ENSG00000261029, ENSG00000261457, ENSG00000261559, ENSG00000261574, ENSG00000261645, ENSG00000261761, ENSG00000261778, ENSG00000262495, ENSG00000262633, ENSG00000263107, ENSG00000263293, ENSG00000263368, ENSG00000263370, ENSG00000263809, ENSG00000264057, ENSG00000264176, ENSG00000264488, ENSG00000264538, ENSG00000264971,
ENSG00000265125, ENSG00000265451, ENSG00000265453, ENSG00000265758, ENSG00000266304, ENSG00000266445, ENSG00000266448, ENSG00000266604, ENSG00000266865, ENSG00000266913, ENSG00000266946, ENSG00000267022, ENSG00000267059, ENSG00000267110, ENSG00000267144, ENSG00000267173, ENSG00000267265, ENSG00000267359, ENSG00000267383, ENSG00000267385, ENSG00000267432, ENSG00000267452, ENSG00000267518, ENSG00000267533, ENSG00000267604,
ENSG00000267618, ENSG00000267658, ENSG00000267676, ENSG00000267733, ENSG00000267745, ENSG00000267905, ENSG00000268581, ENSG00000268750, ENSG00000268804, ENSG00000268957, ENSG00000268975, ENSG00000268983, ENSG00000269514, ENSG00000270160, ENSG00000270218, ENSG00000270255, ENSG00000270708, ENSG00000270761, ENSG00000270776, ENSG00000270781, ENSG00000270868, ENSG00000271040, ENSG00000271048, ENSG00000271157, ENSG00000271350,
ENSG00000271361, ENSG00000271385, ENSG00000271456, ENSG00000271578, ENSG00000271616, ENSG00000271701, ENSG00000271779, ENSG00000271977, ENSG00000271991, ENSG00000272166, ENSG00000272400, ENSG00000272524, ENSG00000272556, ENSG00000272752, ENSG00000272865, ENSG00000272894, ENSG00000273155, ENSG00000273249, ENSG00000273252, ENSG00000273654, ENSG00000273658, ENSG00000273763, ENSG00000273872, ENSG00000273885, ENSG00000274004,
ENSG00000274414, ENSG00000274503, ENSG00000274755, ENSG00000274760, ENSG00000274823, ENSG00000275069, ENSG00000275146, ENSG00000275227, ENSG00000275320, ENSG00000275419, ENSG00000275613, ENSG00000275634, ENSG00000275958, ENSG00000275971, ENSG00000276397, ENSG00000276805, ENSG00000276975, ENSG00000277427, ENSG00000277583, ENSG00000277715, ENSG00000277755, ENSG00000277913, ENSG00000277966, ENSG00000277967, ENSG00000278400,
ENSG00000278446, ENSG00000278587, ENSG00000278592, ENSG00000278754, ENSG00000278852, ENSG00000278862, ENSG00000278896, ENSG00000278909, ENSG00000278944, ENSG00000278951, ENSG00000278953, ENSG00000278963, ENSG00000278977, ENSG00000278991, ENSG00000278999, ENSG00000279048, ENSG00000279067, ENSG00000279071, ENSG00000279086, ENSG00000279126, ENSG00000279135, ENSG00000279164, ENSG00000279166, ENSG00000279189, ENSG00000279243,
ENSG00000279250, ENSG00000279265, ENSG00000279283, ENSG00000279306, ENSG00000279320, ENSG00000279322, ENSG00000279362, ENSG00000279363, ENSG00000279379, ENSG00000279428, ENSG00000279485, ENSG00000279509, ENSG00000279570, ENSG00000279599, ENSG00000279600, ENSG00000279602, ENSG00000279677, ENSG00000279683, ENSG00000279713, ENSG00000279744, ENSG00000279758, ENSG00000279799, ENSG00000279809, ENSG00000279860, ENSG00000279989,
ENSG00000280010, ENSG00000280127, ENSG00000280205, ENSG00000280247, ENSG00000280277, ENSG00000280284, ENSG00000280304, ENSG00000280347, ENSG00000280359, ENSG00000280387, ENSG00000280403, ENSG00000280420, ENSG00000280423, ENSG00000280530, ENSG00000280607, ENSG00000280817, ENSG00000280987, ENSG00000281370, ENSG00000281501, ENSG00000281808, ENSG00000281937, ENSG00000281938, ENSG00000281974, ENSG00000282836, ENSG00000282988,
ENSG00000283097, ENSG00000283142, ENSG00000283147, ENSG00000283156, ENSG00000283219, ENSG00000283253, ENSG00000283256, ENSG00000283369, ENSG00000283402, ENSG00000283422, ENSG00000283472, ENSG00000283519, ENSG00000283549, ENSG00000283553, ENSG00000283620, ENSG00000283625, ENTHD1, ENTPD1, ENTPD4, ENTPD6, EOLA2, EP400, EP400P1, EPB41, EPB41L2,
EPC1, EPC2, EPCIP-AS1, EPG5, EPHB1, EPHX1, EPHX2, EPM2A, EPM2AIP1, EPN1, EPRS1, EPS15L1, EPS8L1, EPS8L2, EPSTI1, ERAP1, ERC1, ERCC1, ERCC6L2, ERCC6L2-AS1, ERG28, ERGIC1, ERI1, ERI2, ERICH3,
ERLN, ERMAP, ERVK3-1, ESCO2, ESPNL, ESR1, ETDC, ETFA, ETFBKMT, ETNK1, ETNK1-DT, ETS2, ETV1, ETV4, ETV5, EVI5, EVL, EWSR1, EWSR1P1, EXD2, EXO1, EXOC1L, EXOC4, EXOC6B, EXOC7,
EXOG, EXOSC4, EXOSC6, EXTL3, EZR-AS1, F11-AS1, F13B, F2, F8, FA2H, FAABTP, FADS3, FAH, FAHD2A, FAM107B, FAM110A, FAM111A, FAM117A, FAM131A, FAM13A, FAM13B, FAM149A, FAM149DP, FAM161B, FAM168B,
FAM174B, FAM184A, FAM20B, FAM217B, FAM219A, FAM222A, FAM227A, FAM227B, FAM228A, FAM229B, FAM234A, FAM234B, FAM240A, FAM53B-AS1, FAM81B, FAM89A, FAM9B, FAN1, FANCI, FAR2, FARP2, FARSA, FASTKD1, FASTKD3, FASTKD4,
FASTKD5, FAT3, FBH1, FBRSL1, FBXL13, FBXL20, FBXO16, FBXO2, FBXO24, FBXO44, FBXO7, FBXO9, FBXW4, FCGR2A, FCGRT, FCHO2, FCHSD2, FCRLB, FDFT1, FECH, FEM1AP3, FER, FER1L4, FERMT2, FERMT3,
FGD2, FGD5, FGD5P1, FGD6, FGF13, FGF7, FGFR1, FGFR2, FGFR4, FGFRL1, FGGY, FGL1, FHIP2A, FHL2, FIBP, FIRRM, FKBP9, FLCN, FLG-AS1, FLI1, FLII, FLJ46284, FLNB, FLNC-AS1, FMC1,
FMN1, FMO4, FMR1, FN1, FNIP2, FO704657.1, FOS, FOSL2, FOXA3, FOXK2, FOXL1, FOXP1, FOXP2, FPGS, FPR1, FRG1, FRG1-DT, FRMD6, FRMPD3, FRYL, FSHB, FSIP2, FTCD, FTCD-AS1, FTSJ3,
FTX, FUBP3, FURIN, FUS, FUT1, FUT4, FZD1, G3BP1, G3BP2, GAB1, GABARAP, GABARAPL1, GABARAPL2, GABBR1, GABPB2, GABRB3, GABRE, GABRR2, GABRR3, GACAT1, GACAT2, GAL3ST4, GALK1, GALNT10, GALNT11,
GALNT13, GALNT16, GALNT17, GALNT7-DT, GALNTL5, GAPVD1, GARIN2, GARNL3, GARS1, GART, GAS2, GAS2L3, GAS7, GATA2, GATA4, GATAD2A, GATB, GATM, GBE1, GBP2, GBP6, GCAT, GCC1, GCC2, GCC2-AS1,
GCDH, GCFC2, GCHFR, GCK, GCLC, GCLM, GCN1, GCNT2, GCSAML, GCSHP6, GDE1, GDF11, GDF15, GDI2, GDPD5, GEMIN6, GEMIN8, GFI1B, GGPS1, GGT1, GH1, GHET1, GID8, GINS4, GIPC2,
GIPR, GKN1, GLA, GLB1L, GLB1L2, GLB1L3, GLCCI1, GLG1, GLI1, GLIPR1L2, GLMN, GLMP, GLO1, GLRA3, GLRX, GLS, GLUD1, GLUD1P3, GLUL, GM2A, GMDS, GMEB2, GMFB, GNA12, GNAI2,
GNAL, GNAS, GNAS-AS1, GNAZ, GNB2, GNB5, GNG4, GNL1, GNPDA1, GNPDA2, GNPTAB, GOLGA1, GOLGA4, GOLGA7, GOLPH3L, GORAB, GOSR2, GOT1, GOT1-DT, GOT2, GP5, GP6, GPAT3, GPAT4, GPBP1,
GPC3, GPCPD1, GPD2, GPI, GPLD1, GPNMB, GPR107, GPR146, GPR148, GPR162, GPR3, GPR35, GPR63, GPR85, GPRC5C, GPRIN2, GPSM3, GPT2, GPX7, GRAMD1B, GRAMD1C, GRAP2, GRB10, GRB2, GRHL3,
GRID1-AS2, GRIK1-AS3, GRIN2A, GRIN2B, GRK7, GRM4, GRM7, GRM8, GRPEL2, GSAP, GSDMA, GSDMC, GSDMD, GSDME, GSPT1, GSR, GSTA1, GSTA2, GSTA4, GSTM2, GSTM3, GSTM4, GSTO1, GSTP1, GSTZ1
